microRNA set: UUUCAGU
Species: Mus musculus
Database: miEAA, miRBase Seed family mature

microRNAs (3):
mmu-miR-30a-3p, mmu-miR-30e-3p, mmu-miR-30d-3p
